Curated Gene Ontology annotations of one organism
Evidence codes: EXP inferred from experiment; ND no data

cellular_component (cellular component, GO:0005575)
- TL1 (Thaumatin-like protein 1): is active in, ND

nucleus (cellular component, GO:0005634)
- DSP4 (Phosphoglucan phosphatase DSP4, amyloplastic): located in, EXP PMID:21631532

Organism: Castanea sativa
